Phenotype: decreased glutamic acid level
Species: Mus musculus
Database: Mouse Genome Informatics, Mammalian Phenotype annotations of single-gene genotypes
Description: reduction in the amount of glutamic acid (2-aminopentanedioic acid), a non-essential alpha-amino used in the biosynthesis of proteins; its anion form, glutamate, is the major excitatory neurotransmitter in the mammalian central nervous system and also serves as the metabolic precursor of gamma-aminobutyric acid (GABA), an inhibitory neurotransmitter
Identifier: MP:0030737
Synonyms: decreased glutamate level; reduced glutamate level; reduced glutamic acid level
Parent terms: is a decreased amino acid level; is a abnormal glutamic acid level
Child terms with annotated genes: decreased circulating glutamic acid level (3)

Genes whose perturbation gives this phenotype (8):
- Aspa (aspartoacylase): Aspa<tm1Mata>/Aspa<tm1Mata> PMID:14572139
- Cacna1a (calcium channel, voltage-dependent, P/Q type, alpha 1A subunit): Cacna1a<tg-rol>/Cacna1a<tg-rol> PMID:6167317
- Dclk3 (doublecortin-like kinase 3): Dclk3<tm1.2Geno>/Dclk3<tm1.2Geno> PMID:39908340
- Folh1 (folate hydrolase 1): Folh1<em2Smoc>/Folh1<em2Smoc> PMID:37349952
- Got1l1 (glutamic-oxaloacetic transaminase 1-like 1): Got1l1<tm1.1Himo>/Got1l1<tm1.1Himo> PMID:25287256
- pogo (pogostick): pogo/pogo PMID:14685024
- Prodh (proline dehydrogenase): Prodh<m1Kara>/Prodh<m1Kara> PMID:10192398
- Slc38a3 (solute carrier family 38, member 3): Slc38a3<m1Ingm>/Slc38a3<m1Ingm> PMID:26490457

Further genes annotated to more specific terms (3):
Pycr2, Dbt, Dao
